# detection of chemical stimulus (GO:0009593)

Organism: Mus musculus
Source: miEAA, GO Annotations indirect mature

microRNAs (7):
- mmu-miR-1967
- mmu-miR-3086-3p
- mmu-miR-344f-3p
- mmu-miR-365-3p
- mmu-miR-3961
- mmu-miR-5113
- mmu-miR-681
